# hypoxanthine dehydrogenase activity

Organism: Mus musculus
Source: Gene Ontology annotations
Aspect: molecular function
Evidence codes: IDA direct assay; IEA electronic annotation; IMP mutant phenotype; ISO sequence orthology

Catalysis of the reaction: hypoxanthine + NAD+ + H2O = xanthine + NADH + H+.

Genes annotated directly (1):
- Xdh (xanthine dehydrogenase): enables, IMP PMID:30936145; IMP (part of adenosine catabolic process) PMID:30936145; IMP (part of inosine catabolic process) PMID:30936145; IMP (part of hypoxanthine catabolic process) PMID:30936145; 8 more

Identifier: GO:0070674
Parent terms: is a oxidoreductase activity, acting on CH or CH2 groups, NAD or NADP as acceptor
